Organism: Mus musculus
Source: MSigDB 2026.2.Mm, GO molecular function

Members (19):
- Pnliprp1 (pancreatic lipase related protein 1)
- Pnliprp2 (pancreatic lipase-related protein 2)
- Pnpla8 (patatin-like phospholipase domain containing 8)
- Plaat1 (phospholipase A and acyltransferase 1)
- Ddhd2 (DDHD domain containing 2)
- Abhd3 (abhydrolase domain containing 3)
- Pnlip (pancreatic lipase)
- Pla2g15 (phospholipase A2, group XV)
- Lipc (lipase C, hepatic type)
- Pla1a (phospholipase A1 member A)
- Plaat5 (phospholipase A and acyltransferase 5)
- Abhd16b (abhydrolase domain containing 16B)
- Pla2g4f (phospholipase A2, group IVF)
- Lpl (lipoprotein lipase)
- Lipg (lipase G, endothelial type)
- Pla2g4b (phospholipase A2, group IVB (cytosolic))
- Plaat3 (phospholipase A and acyltransferase 3)
- Aspg (asparaginase)
- Ddhd1 (DDHD domain containing 1)

Set: GOMF_GLYCEROPHOSPHOLIPID_PHOSPHOLIPASE_A1_ACTIVITY
glycerophospholipid phospholipase A1 activity
Exact source: GO:0008970
